# regulation of cell growth

Organism: Drosophila melanogaster
Source: Gene Ontology annotations
Aspect: biological process
Evidence codes: IDA direct assay; IEA electronic annotation; IEP expression pattern; IGI genetic interaction; IMP mutant phenotype; ISS sequence or structural similarity

Any process that modulates the frequency, rate, extent or direction of cell growth.

Genes annotated directly (12):
- Mer (Merlin): involved in, IEP PMID:8666669
- CG9328 (uncharacterized protein): involved in, ISS
- Lamtor2 (Late endosomal/lysosomal adaptor, MAPK and MTOR activator 2): involved in, ISS
- AMPKalpha (AMP-activated protein kinase alpha subunit): involved in, IMP PMID:20478298
- Lkb1 (Lkb1 kinase): involved in, IEA
- Thor (thor): involved in, IGI with Akt PMID:11389445; IGI with Pi3K92E PMID:11389445; IMP PMID:11389445
- mTor (mechanistic Target of rapamycin): involved in, IDA PMID:16785324
- hfp (half pint): involved in, IMP PMID:20667914
- Atg1 (Autophagy-related 1): involved in, IMP PMID:17347671
- pix (pixie): involved in, IMP PMID:16291791
- cmpy (crimpy): involved in, IEA
- RNaseZ (Ribonuclease Z): involved in, IMP PMID:21146608

Further genes annotated to more specific terms (67):
Akt atl bif btl bun CadN Cdk4 CG7423 chic cic CycD dar1 dco dsh ey FarO fkh Fmr1 foxo fz gig HDAC3 Hph Hr51 Ilp2
InR kuz Lar Larp4B Liprin-alpha Lnk Mnt mRpL12 Myc Orct2 Pdk1 Pi3K92E PIP4K pk Pten puf Rac1 RagA-B raptor Rheb S6k SCCRO3 Seipin Sesn shot
sima sl spas spict spidey srl stan tap Tcs5 Tl Torsin Tsc1 Vang vito Wdr24 Wnt5 Ythdf

Identifier: GO:0001558
Parent terms: is a regulation of growth; is a regulation of cellular component organization
Regulates: regulates cell growth
Child terms with annotated genes: positive regulation of cell growth (45); negative regulation of cell growth (19); regulation of extent of cell growth (23); regulation of dendrite extension (1)
